Organism: Escherichia coli K-12
Source: Gene Ontology annotations
Aspect: molecular function
Evidence codes: IBA biological aspect of ancestor; IDA direct assay; IEA electronic annotation

Genes annotated directly (1):
- bioH: enables, IDA PMID:20693992; IEA; IBA

GO term: pimelyl-[acyl-carrier protein] methyl ester esterase activity
Catalysis of the reaction: 6-carboxyhexanoyl-[ACP] methyl ester + H2O = 6-carboxyhexanoyl-[ACP] + H+ + methanol.
Identifier: GO:0090499
Parent terms: is a carboxylic ester hydrolase activity
